Organism: Mus musculus
Source: miEAA, GO Annotations indirect mature

microRNAs (27):
- mmu-let-7b-5p
- mmu-miR-122-5p
- mmu-miR-125b-5p
- mmu-miR-136-5p
- mmu-miR-148a-3p
- mmu-miR-19a-3p
- mmu-miR-296-3p
- mmu-miR-298-5p
- mmu-miR-30e-5p
- mmu-miR-324-3p
- mmu-miR-3473c
- mmu-miR-34a-5p
- mmu-miR-34b-5p
- mmu-miR-34c-5p
- mmu-miR-351-5p
- mmu-miR-466d-5p
- mmu-miR-466i-3p
- mmu-miR-466i-5p
- mmu-miR-466k
- mmu-miR-466l-5p
- mmu-miR-494-3p
- mmu-miR-511-3p
- mmu-miR-511-5p
- mmu-miR-541-5p
- mmu-miR-582-5p
- mmu-miR-669f-3p
- mmu-miR-92a-2-5p

microRNA set: regulation of establishment of endothelial barrier (GO:1903140)
